# episodic ataxia

Organism: Drosophila melanogaster
Source: Alliance of Genome Resources disease annotations
Evidence codes: IEA electronic annotation

A hereditary ataxia characterized by sporadic bouts of ataxia with or without continuous muscle movement.

Associated genes (1):
- Ca-beta (Ca2+-channel-protein-beta-subunit): implicated via orthology, IEA based on CACNB4 (Hsa)

Further genes annotated to more specific terms (4):
cac Eaat1 para Sh

Identifier: DOID:963
Synonyms: hereditary episodic ataxia
Parent terms: is a hereditary ataxia
Child terms with annotated genes: episodic ataxia type 1 (1); episodic ataxia type 2 (1); episodic ataxia type 5 (1); episodic ataxia type 6 (1); episodic ataxia type 9 (1)
